Gene set: r2 part of vestibular sensory column
Species: Mus musculus (genes given as human orthologs)
Database: Harmonizome dataset Allen Brain Atlas Adult Mouse Brain Tissue Gene Expression Profiles
Set type: tissue
Association: gene-tissue associations by differential expression of gene across tissues
Measurement: gene expression by in situ hybridization

High expression (561):
APOL2, SSBP1, HIBCH, ZSCAN22, TIMM8A, ZDHHC3, GMPPB, PRMT9, TIMM10, RRAGB, MARK1, MYO6, MRPL34, FITM2, PPA1, RADX, IL13RA2, CABLES2, ZNF449, CAD, RABGEF1, MRPL52, HCCS, SMIM19, SLC37A4,
RCBTB1, CRYGN, PTH, WTAP, TCHP, LRRC26, WDR59, RBAK, SMCO2, CDX4, MUC5B, ATP6V1G3, ZNF146, FCHSD2, TRADD, NIPBL, SENP5, POLH, MOB2, SYT3, MRPL16, MPC2, SIAE, COQ10A, INSR,
ESRRG, SMAD7, NAP1L4, N4BP3, HADHB, RNF223, CCDC126, ACSS2, LRPPRC, AHCYL1, CHCHD7, CDR2L, MRS2, NARS1, GPX4, KCTD8, TRNP1, ASB10, ELOVL5, FGF16, FGF18, USP20, CHPF2, TSEN15, ING3,
SFTPC, NECAP1, ZNF367, TTC23, BCAT1, SLC60A2, CWF19L2, CKLF, ITGAX, KCNRG, MPC1, ABHD17A, ATP5MG, KCNJ10, ZNF605, WNK1, SHISAL2B, CFAP107, PITRM1, C3orf62, DPYSL3, GANC, IKBKG, RRN3, MECR,
SPATA21, PCYOX1L, ABCA5, SIGLEC8, TXNRD1, OSM, ZIK1, TMEM102, FBXO40, RNF34, ESRP2, OGDHL, ITGA9, TDP2, TTC39B, HMGXB4, CD70, CEP295, ALKBH6, TMEM135, SERF2, DIP2A, OSTF1, ITGB1BP2, RECQL,
NDUFB6, CXCR3, SMAD6, PIDD1, ATP23, FMO3, CDS1, NOP14, FGD1, SLC36A1, EIF2S3, GEMIN8, SCO1, DENR, ITGA2, KIFC3, PPIG, CHPF, LOC101928991, MUCL3, PJVK, C9orf50, DIAPH1, SEC14L4, NABP1,
C9orf72, FUT9, ASXL1, DOK3, TSPAN12, TMEM126B, ANO10, ZCCHC2, HAS3, PROSER1, RUVBL2, ENPEP, LYPD4, SAP30L, ACP1, SKA2, MAP1A, RASSF4, ASAH2, OSBPL7, WDTC1, MTA3, LARP4, RPGRIP1L, ZNF398,
CCSER2, PDRG1, AP5S1, CFAP70, EIF3B, ZDHHC1, NIF3L1, NT5C3B, SIAH2, ELMOD2, ITSN1, HAS1, NDUFAB1, NDUFS1, GPR183, POLR1E, HPD, SACM1L, RAD23A, HSPBAP1, DGAT1, GHITM, BCHE, WDFY2, TNK2,
PLEKHM2, PLAA, WARS1, RLIM, KANSL3, PPP3CC, GIP, TIMM21, LRRC3C, LYPLA1, SPP1, MYOM2, SESN2, PFKFB3, MRPL47, PRMT3, LPCAT2, GTF2B, MRPL3, NCF1, ABCA2, SAXO6, MRPS18A, UBL3, RPF1,
ARL6IP6, PCYT2, NOP10, ACO2, TMEM26, NR1D2, DMP1, LAMTOR3, IKBIP, RP1, TTK, HADHA, GGA3, NDUFB3, RWDD1, POLRMT, GORAB, SEC11C, DMC1, MEP1B, S100A13, KLK14, TIGAR, CFL2, DDX21,
DDX56, SLC10A6, RSL1D1, TENT4A, FAM78A, GBF1, DDX49, UFM1, RGP1, CIAPIN1, SLC28A1, EMX2, AK8, TEX26, SLC25A33, ARL14EP, UBTD1, CEP43, ORC1, DCAF15, SPIRE2, STARD9, IL40, TSEN54, NDUFB2,
MS4A5, TDRP, IRS2, CDV3, CYP4A11, SELE, POM121L2, MIPOL1, PRKAG1, APOBEC2, HCFC1R1, PABPC1L, TMEM86B, HECTD1, CPM, S1PR2, SAT1, HIF1AN, NDUFA5, CLIC3, ARHGAP9, PDCD2, PLPP5, FBXW10, CNOT11,
CISD1, CCR7, PIGO, ACTA1, H1-2, DGLUCY, KATNIP, CFAP263, TM2D1, CDKN3, NGDN, COQ6, MUTYH, NINJ1, CSTF1, COMMD9, ATP5PO, ZMAT1, RIOX1, STK24, CEP152, OGDH, ALG1, SMC1A, CTSW,
RHBDD3, SLC16A1, FNDC5, PAQR4, CPEB3, DYNLT3, GOLIM4, LONP1, RFT1, VGLL1, CCDC14, PRKAA1, KERA, NDUFA3, ACYP2, IVD, POLR1F, ACSM4, REL, KLHL6, PVALB, RMP64, ST13, CCDC85B, HSD17B12,
AKAP14, METAP1, NAALADL2, TMEM185A, KLHL40, AGTR2, ZCCHC4, PKLR, HCN2, ANKRD34B, PLD1, KNOP1, DEXI, C5AR1, SLC44A1, COQ5, SDF2, TREX2, CCDC191, PARP2, PTRHD1, ECHS1, MRPL17, DTNBP1, FERMT3,
LGALS2, ITPR2, NSRP1, ZNF212, INHBB, SPA17, ABHD3, SIX6, THNSL1, PRIMPOL, INO80D, ASXL2, MFAP3L, SELENOP, POFUT2, ADAMTS3, AHCYL2, DLAT, KCNJ11, SAMD10, ALG14, CCDC42, SYNC, ANKRD9, PDE12,
SLC7A2, CENPL, S100A1, PLP1, MSC, UFD1, MRPL22, AQP1, CLTB, SLC35G1, PNPT1, PRDX5, GIMAP1-GIMAP5, CIDEC, MVB12B, EPC2, SYMPK, ST8SIA1, DMGDH, NFASC, SMC6, USP8, GEMIN7, LGMN, TSFM,
EIF2AK1, CCDC110, C1orf116, MYCT1, GNE, RIBC1, EEF1AKMT2, LPIN3, DDX59, SNRPD1, MON1A, PARG, DDX51, DIO1, PALS1, NAXE, ATP1A4, MIEN1, SLC29A2, IFNB1, LGALS1, ORC3, MVB12A, VPS33B, TSC22D3,
PRRT3, SELENOI, DAB2, INHBA, ARHGEF6, RPP14, EPM2A, FAM228A, CERK, GAS2, PSTK, ZNF597, HNRNPH2, KIF2B, DQX1, CROT, STPG3, ZBBX, LRRC1, CEP290, ACAD11, MAP7D2, CCR9, NAT9, CAT,
LMTK1, PSMD5, RPA2, MFRP, RMC1, PHKG2, RAB3A, CMC1, NOL9, CCR3, RAB3GAP1, TRIM72, ERBB3, ABCA1, CA2, ADGRA3, CLMP, BTBD2, KRT73, LYSMD1, GLRX, MRM1, RASSF6, ACKR4, TGM1,
UBR1, C5orf47, MMP2, SLC30A9, MRPS10, C6orf47, KIAA1614, UPP2, PLCD4, GRIN2D, NFAT5, BICD2, GDAP1L1, AKAP10, SPARCL1, CYP4F2, VSIG10, INKA1, ZNF444, ASPRV1, LRRC47, NAALADL1, WWOX, ATP5MJ, SYPL1,
PI4K2B, INTS1, TRAPPC4, EXOC3L1, NFE2L1, CASP14, PDHB, NDRG1, ZFP62, PIP4K2A, SAR1B, NIBAN2, TBC1D9, ATOSB, PC, ERICH1, FBXO24, TREML2, DMRT3, COPRS, TRIM16, GPR137, KLK6, KCNK6, PLEKHH1,
MOGS, TALDO1, LAMTOR2, OCEL1, NUAK2, MSH4, BCAS1, GTPBP3, TMEM147, LRFN4, ANXA9

Low expression (403):
TRPV1, LHFPL2, GNAT2, RAMP1, FZD2, SLC14A2, BOLL, PDE4B, COL25A1, RBM4B, CALHM5, PCDH18, ZNF667, NCOR1, PPEF2, UNC93A, RNF183, NXPH2, CSF3R, MID1, ERAS, PCDHGA12, CCDC15, ADAM10, ACTN2,
KLK5, CHRM4, HPX, TGFB1I1, MANSC1, CNGA4, FBXL6, TNFSF13, SFRP4, DMBT1, DAPK2, GNG12, NAT8B, MFSD2A, TFAP2E, PNRC2, CDH11, FCER2, VAMP2, GAP43, SLC6A6, KCNA5, TENM4, RAG1, MCM3,
NLRP2, MPZL1, BCL11A, MYOCD, GRIK5, PCDHA5, PARD6B, CCL5, ADCY6, PRR9, CWC15, BPIFB4, NME3, DAGLA, GFPT2, C3AR1, CST11, GABRB1, PBK, CIMAP1A, DCAF7, FLRT3, PSAPL1, PCDHA11, NOS3,
ITGA11, BDNF, MARVELD1, KANK1, OCIAD2, CYP21A2, PCDHA10, CCDC116, FOXJ2, WDR72, GHRHR, ARHGEF7, RTN4RL1, GASK1B, SH3RF3, PDLIM5, TIPE3, JPH4, OSBPL3, POGLUT2, NTF3, SLC35A1, RASSF1, VWDE, CD46,
CLYBL, HSPA1L, HTR1A, FBXL19, PRPH2, ANO2, IL13RA1, PDE3B, RIMS2, MSR1, RXRG, GPRIN1, PER1, UGT3A1, APOA5, KEL, CELF5, REG3G, LSM6, TPH2, DPY19L2, TFAP2D, RASL11A, IL34, TP53RK,
GNB1L, SP4, PCDHA9, CRYL1, ITGAE, SBF2, VSIG10L, COMMD3-BMI1, TRPM6, CLNK, RNF186, SACK1E, CD3D, ULBP1, AMN, GSTO2, RHBDF1, IGFBP3, IRF7, PTPRU, PCDHGA11, SLC66A1, PKN2, MYBPH, CD300C,
F2RL2, PRKAR2B, SAA2-SAA4, PRRC2B, SLC25A38, UTP15, RFX1, C1QTNF9B, ARID1B, PEX12, MFSD2B, CREBZF, PTPRT, CRABP2, SLTM, CCND1, AMZ1, FOXA1, PAMR1, AMELY, CXADR, UQCRQ, CAMK2A, BCL3, PGLS,
CBY1, MYBPC2, NCK2, DISP3, COMMD10, ADGRD1, BPIFB3, SERPINB13, C19orf44, PSME1, SYT10, C1S, LTK, TRHDE, TNFAIP2, HOXA4, CRIP1, SPAG5, FBXL16, VSIR, GBP5, NR4A1, LRRC10, LYPD6, GRM7,
DNASE1, XIRP1, TLR9, LINGO2, PRDM6, TRPC4, CACNA1E, NTSR2, POF1B, UNK, CLDN8, CASD1, MED1, IGSF1, PRG2, CD163, PDGFRA, AUTS2, ARSB, SCN2A, THAP1, HOOK1, SATB1, CLEC1B, FBLIM1,
ARF3, GABRA4, SEMA4D, PFN4, VANGL2, MPO, PCDHB5, KDM6A, MMP17, CXCR4, SLC1A5, LRATD1, BNC1, CNTN3, STAG3, LAMA4, TOP2A, UPF3B, SESTD1, HHAT, DPAGT1, ARHGEF25, MUSTN1, RELL1, ZDHHC18,
AATF, GTF3C2, DICER1, NFKBIL1, SIRPA, CHD2, CPNE5, TRPM1, AGAP2, SETD2, GGT1, SNAI2, SERPINA11, SURF6, CRNKL1, STX1A, GAS2L1, LTF, KAT8, VDR, GRIA1, NCOA5, SSH2, TMEM79, SPINDOC,
PDE1A, PPP1R3B, CAMK2B, PCDHA3, PDGFC, KLK12, PELI1, SLC25A29, GPR55, RTCB, FJX1, C1D, ZNF778, KCNU1, CALCRL, BRINP1, BTG3, PCDHGA10, SCN2B, GPR153, KCNB1, SLCO2A1, GLCE, TMEM144, RHAG,
ALDOB, PHETA2, SHC1, CWH43, C1QC, PRR14, PREX1, CCN3, CAPN10, CDK5R1, TWF2, CCNB2, DLX6, SENP7, FAM120C, TENT2, ANKS4B, ERCC8, RHCG, ABCC9, CHAC1, HSPA12B, NUPR1, PDLIM7, AKNAD1,
METTL21C, DDX5, ADAMTS9, AHCTF1, RAD51AP1, CXCL14, MYOZ1, CYP2C9, SGIP1, KRT81, ALG9, NT5E, CDH9, EGLN3, SLC9A5, UCP1, P2RX1, POU5F1, ACTL7B, CNOT3, SLC25A35, ZMYM3, AP4M1, ADAMTS18, KCNT2,
MZF1, LYSET, TSSK2, CHMP4C, PLIN2, EXOSC2, OR2T8, COL22A1, SRPX, PCDHA1, BMP2, IYD, OR8H1, MIMS2, CEP68, LAX1, GP1BB, ADAM20, AMER3, EFHB, CXCL13, RAMP2, P3H1, CUTC, SLPI,
ASIC2, MAGEE2, RNASE9, ARNT, NT5C2, TTC14, CHRM1, RASAL1, NPY, GARNL3, MPZL2, ARL4A, RTL4, ARVCF, FABP4, GTF2A2, CCSER1, SUSD5, CTXN2, CRY2, DAB1, RAB34, UBE2G2, LIX1, LRTM1,
EIF4ENIF1, GNGT1, PLEKHM1
